Organism: Xenopus tropicalis
Source: Gene Ontology annotations
Aspect: biological process
Evidence codes: IBA biological aspect of ancestor; IEA electronic annotation; ISS sequence or structural similarity

Genes annotated directly (7):
- gmnn (geminin, DNA replication inhibitor): involved in, IBA
- men1 (menin 1): involved in, IBA
- nupr1 (nuclear protein 1, transcriptional regulator): involved in, IBA
- ppp1r13b (protein phosphatase 1 regulatory subunit 13B): acts upstream of or within, IEA
- tent5b (terminal nucleotidyltransferase 5B): acts upstream of or within, ISS
- wee1 (WEE1 G2 checkpoint kinase): acts upstream of or within, IEA
- wee2 (WEE2 oocyte meiosis inhibiting kinase): acts upstream of or within, IEA

Further genes annotated to more specific terms (90):
- abraxas1 (abraxas 1, BRCA1 A complex subunit)
- atm (ATM serine/threonine kinase)
- atr (ATR serine/threonine kinase)
- atrip (ATR interacting protein)
- aurkb (aurora kinase B)
- aven (apoptosis, caspase activation inhibitor)
- babam1 (BRISC and BRCA1 A complex member 1)
- babam2 (BRISC and BRCA1 A complex member 2)
- brca1 (breast cancer 1)
- brcc3 (BRCA1/BRCA2-containing complex subunit 3)
- brinp1 (bone morphogenetic protein/retinoic acid inducible neural-specific 1)
- brinp2 (BMP/retinoic acid inducible neural specific 2)
- brinp3 (bone morphogenetic protein/retinoic acid inducible neural-specific 3)
- bub1 (BUB1 mitotic checkpoint serine/threonine kinase)
- bub1b (BUB1B, mitotic checkpoint serine/threonine kinase)
- bub3 (BUB3 mitotic checkpoint protein)
- ccnf (cyclin F)
- cdc6
- cdc7
- cdk1 (cyclin-dependent kinase 1)
- cdk2ap2 (cyclin-dependent kinase 2 associated protein 2)
- cdk5rap2 (CDK5 regulatory subunit associated protein 2)
- cdkn1b (cyclin-dependent kinase inhibitor 1B (p27, Kip1))
- cdkn2d (cyclin-dependent kinase inhibitor 2D)
- cdknx (cyclin-dependent kinase inhibitor xic1)
- cdt1 (chromatin licensing and DNA replication factor 1)
- chek1 (checkpoint kinase 1)
- chek2 (checkpoint kinase 2)
- chfr (checkpoint with forkhead and ring finger domains, E3 ubiquitin protein ligase)
- clspn (claspin)
- donson (downstream neighbor of SON)
- dot1l (DOT1-like histone H3K79 methyltransferase)
- dtl (denticleless E3 ubiquitin protein ligase homolog)
- eif2ak4 (eukaryotic translation initiation factor 2 alpha kinase 4)
- eme1 (essential meiotic structure-specific endonuclease 1)
- eme2 (essential meiotic structure-specific endonuclease subunit 2)
- fancd2 (FA complementation group D2)
- fbxo31 (F-box protein 31)
- fbxo43 (F-box protein 43)
- fbxo5 (F-box protein 5)
- gpr132 (G protein-coupled receptor 132)
- haspin (histone H3 associated protein kinase)
- hormad1 (HORMA domain containing 1)
- hus1 (HUS1 checkpoint clamp component)
- kank2 (KN motif and ankyrin repeat domains 2)
- klhl22 (kelch like family member 22)
- kntc1 (kinetochore associated 1)
- mad1l1 (mitotic arrest deficient 1 like 1)
- mad2l1 (mitotic arrest deficient 2 like 1)
- mdc1 (mediator of DNA damage checkpoint 1)
- miip (migration and invasion inhibitory protein)
- mre11 (MRE11 homolog, double strand break repair nuclease)
- mus81 (MUS81 structure-specific endonuclease subunit)
- myo16 (myosin XVI)
- nabp2 (nucleic acid binding protein 2)
- nbn (nibrin)
- nme6 (NME/NM23 nucleoside diphosphate kinase 6)
- orc1 (origin recognition complex subunit 1)
- pkmyt1 (protein kinase, membrane associated tyrosine/threonine 1)
- plk1 (polo like kinase 1)
- plk3 (polo-like kinase 3)
- rad1 (RAD1 checkpoint DNA exonuclease)
- rad17 (RAD17 checkpoint clamp loader component)
- rad9a (RAD9 checkpoint clamp component A)
- rad9b (RAD9 checkpoint clamp component B)
- rb1 (retinoblastoma 1)
- rbl1 (retinoblastoma-like 1)
- rbl2 (retinoblastoma-like 2)
- rhno1 (RAD9-HUS1-RAD1 interacting nuclear orphan 1)
- rpa2 (replication protein A2)
- saxo6 (stabilizer of axonemal microtubules 6)
- spdl1 (spindle apparatus coiled-coil protein 1)
- stk35l (serine/threonine kinase 35 like)
- tex14 (testis expressed 14, intercellular bridge forming factor)
- ticrr (TOPBP1-interacting checkpoint and replication regulator)
- timeless (timeless circadian regulator)
- tipin (timeless interacting protein)
- topbp1 (DNA topoisomerase II binding protein 1)
- tp53bp1 (tumor protein p53 binding protein 1)
- trip13 (thyroid hormone receptor interactor 13)
- ttk (TTK protein kinase)
- uimc1 (ubiquitin interaction motif containing 1)
- usp28 (ubiquitin specific peptidase 28)
- wac (WW domain containing adaptor with coiled-coil)
- zfp36l2 (ZFP36 ring finger protein-like 2)
- zfyve19 (zinc finger FYVE domain containing 19)
- znf207 (zinc finger protein 207)
- znf830 (zinc finger protein 830)
- zw10 (zw10 kinetochore protein)
- zwilch (zwilch kinetochore protein)

GO term: negative regulation of cell cycle
Any process that stops, prevents or reduces the rate or extent of progression through the cell cycle.
Identifier: GO:0045786
Synonyms: down regulation of progression through cell cycle; down-regulation of progression through cell cycle; downregulation of progression through cell cycle; negative regulation of cell cycle progression; negative regulation of progression through cell cycle
Parent terms: is a negative regulation of cellular process; is a regulation of cell cycle
Regulates: negatively regulates cell cycle
Child terms with annotated genes: negative regulation of cell cycle process (86); negative regulation of mitotic cell cycle (69); negative regulation of meiotic cell cycle (7)
